SKI (SKI proto-oncogene) (part 2 of 5)
Homo sapiens, GTRD 20.06

Method: at least one ChIP-seq meta-cluster of the factor in the promoter, -1000 to +100 bp from the transcription start site

Bound genes, continued:
CSTB, CSTF1, CSTF2, CSTF3, CSTF3-DT, CSTPP1, CT62, CT70, CT75, CTBP1, CTBP1-DT, CTBP2, CTBS, CTCF, CTDNEP1, CTDP1, CTDP1-DT, CTDSP1, CTDSP2, CTDSPL, CTDSPL2, CTH, CTIF, CTNNA1, CTNNA1-AS1,
CTNNAL1, CTNNB1, CTNNBIP1, CTNNBL1, CTR9, CTSA, CTSB, CTSC, CTSD, CTSE, CTSG, CTSZ, CTTN, CTTNBP2, CTU2, CUEDC1, CUEDC2, CUL1, CUL2, CUL3, CUL4A, CUL7, CUL9, CUX1, CUX2,
CWC25, CXADR, CXCL17, CXCL2, CXCL3, CXCR2, CXCR3, CXCR4, CXorf58, CXXC4, CXXC4-AS1, CXXC5, CXXC5-AS1, CYB561, CYB561A3, CYB561D1, CYB5D2, CYB5R3, CYB5R4, CYBA, CYBC1, CYBRD1, CYGB, CYLD, CYP11A1,
CYP17A1, CYP17A1-AS1, CYP1A1, CYP1B1-AS1, CYP20A1, CYP24A1, CYP2A7, CYP2E1, CYP2R1, CYP2U1, CYP46A1, CYP4F12, CYP4F2, CYP4F3, CYP4V2, CYP51A1, CYP51A1-AS1, CYP8B1, CYREN, CYRIB, CYSLTR1, CYSRT1, CYSTM1, CYTH1, CYTH2,
CYTH4, CYTIP, CZIB, CZIB-DT, D2HGDH, DAAM1, DAB1, DAB2IP, DACH1, DACT3, DACT3-AS1, DAG1, DAGLB, DALRD3, DANCR, DAND5, DAP, DAP-DT, DAP3, DAPK2, DAPK3, DARS1-AS1, DAXX, DAZAP1, DAZAP2,
DBF4, DBF4B, DBI, DBIL5P, DBN1, DBNDD1, DBNDD2, DBNL, DBP, DCAF11, DCAF12, DCAF13, DCAF16, DCAF4, DCAF5, DCAF6, DCAF7, DCAF8-DT, DCAKD, DCBLD1, DCBLD2, DCDC1, DCK, DCLK2, DCLRE1B,
DCLRE1C, DCP1A, DCP1B, DCPH1, DCTD, DCTN1, DCTN5, DCTN6, DCTN6-DT, DCTPP1, DCUN1D1, DCUN1D2, DCUN1D3, DCUN1D4, DCUN1D5, DCXR, DCXR-DT, DDAH1, DDAH2, DDB1, DDB2, DDC, DDHD1, DDHD1-DT, DDHD2,
DDI2, DDIAS, DDIT3, DDIT4, DDIT4-AS1, DDN, DDN-AS1, DDX1, DDX11L10, DDX18, DDX19A, DDX19A-DT, DDX19B, DDX21, DDX23, DDX27, DDX31, DDX39B, DDX3X, DDX42, DDX46, DDX47, DDX5, DDX50, DDX51,
DDX55, DDX59, DDX59-AS1, DDX6, DDX60, DEAF1, DECR1, DECR2, DEDD, DEF6, DEF8, DEGS1, DEK, DELE1, DENND10, DENND11, DENND1A, DENND1B, DENND1C, DENND2A, DENND2B, DENND3, DENND3-AS1, DENND4A, DENND4B,
DENND4C, DENND5A, DENND5B-AS1, DENND6A, DENND6A-DT, DENND6B, DEPDC1, DEPDC1-AS1, DEPDC4, DEPDC5, DEPP1, DERA, DERL2, DERL3, DESI1, DESI2, DET1, DFFA, DFFB, DGAT1, DGAT2, DGAT2-DT, DGCR2, DGCR6L, DGCR8,
DGKA, DGKD, DGKE, DGKG, DGKQ, DGKZ, DGLUCY, DGUOK, DHDDS, DHFR, DHODH, DHRS1, DHRS11, DHRS12, DHRS13, DHRS3, DHRS4, DHRS4-AS1, DHRS4L1, DHRS4L2, DHRS7, DHRS7B, DHRS9, DHTKD1, DHX16,
DHX30, DHX32, DHX33, DHX34, DHX8, DHX9, DIABLO, DIAPH1, DIAPH1-AS1, DIAPH3, DIDO1, DIMT1P1, DIP2A, DIP2B, DIP2C, DIPK2A, DIS3L, DIS3L-AS1, DIS3L2, DISC1, DISP2, DISP3, DIXDC1, DKC1, DKK2,
DLAT, DLC1, DLEC1, DLEU2, DLG4, DLG5, DLGAP1-AS6, DLGAP4, DLGAP4-AS1, DLL1, DLL3, DLST, DLX1, DLX2, DLX2-DT, DLX4, DLX6, DMAC2L, DMAP1, DMC1, DMD, DMGDH, DMPK, DMTF1, DMTF1-AS1,
DMTN, DMWD, DMXL2, DNAAF1, DNAAF19, DNAAF3, DNAAF4, DNAAF4-CCPG1, DNAAF5, DNAAF6, DNAAF8, DNAH1, DNAH10, DNAH14, DNAH2, DNAH7, DNAI1, DNAI7, DNAJA1, DNAJA2, DNAJA2-DT, DNAJA3, DNAJB1, DNAJB11, DNAJB12,
DNAJB13, DNAJB14, DNAJB2, DNAJB4, DNAJB5, DNAJB5-DT, DNAJB6, DNAJC1, DNAJC10, DNAJC11, DNAJC13, DNAJC16, DNAJC18, DNAJC19, DNAJC2, DNAJC24, DNAJC25, DNAJC25-GNG10, DNAJC27, DNAJC27-AS1, DNAJC30, DNAJC4, DNAJC5, DNAJC6, DNAJC7,
DNAJC8, DNAL4, DNASE1, DNASE1L1, DNASE2, DNLZ, DNM1, DNM1L, DNM2, DNMBP, DNMT1, DNMT3A, DNMT3B, DNPEP, DNPH1, DNTTIP1, DNTTIP2, DOC2A, DOC2B, DOCK10, DOCK11, DOCK2, DOCK3, DOCK4, DOCK6,
DOCK7, DOCK7-DT, DOCK8, DOHH, DOK2, DOK3, DOK4, DOK6, DOLK, DONSON, DOP1A, DOP1B, DPAGT1, DPEP2, DPF1, DPF2, DPH3, DPH5, DPH5-DT, DPH6-DT, DPH7, DPP7, DPP8, DPP9, DPY19L2,
DPY19L2P2, DPY19L2P3, DPY19L3, DPY19L3-DT, DPY19L4, DPY30, DPYD, DPYSL2, DR1, DRAM1, DRAM2, DRAP1, DRC10, DRC12, DRC2, DRC3, DRC4, DRC7, DRG1, DRG2, DSC2, DSCC1, DSCR9, DSE, DSG1-AS1,
DST, DSTYK, DTD1, DTD2, DTL, DTNBP1, DTWD1, DTWD2, DTX3L, DTX4, DTYMK, DUBR, DUS1L, DUS2, DUSP1, DUSP10, DUSP11, DUSP12, DUSP16, DUSP2, DUSP22, DUSP23, DUSP28, DUSP3, DUSP4,
DUSP5, DUSP6, DUSP7, DUSP8, DUSP9, DUT, DUT-AS1, DUX4, DVL1, DVL2, DVL3, DXO, DYM, DYNC1H1, DYNC1I1, DYNC1LI2, DYNC1LI2-DT, DYNC2H1, DYNC2I2, DYNLL1, DYNLT1, DYNLT2, DYNLT2B, DYRK1A, DYRK2,
DYRK3, DYRK3-AS1, DYRK4, DYSF, DZIP1, DZIP1L, DZIP3, E2F2, E2F3, E2F4, E2F6, E2F7, E2F8, E4F1, EAF1, EAPP, EBAG9, EBF4, EBNA1BP2, EBP, EBPL, ECD, ECE1, ECE2, ECHDC3,
ECI1, ECI2, ECI2-DT, ECM1, ECPAS, EDARADD, EDC4, EDEM1, EDEM2, EDF1, EDN1, EEA1, EED, EEF1A1, EEF1A1P23, EEF1A1P45, EEF1AKMT1, EEF1AKMT2, EEF1AKMT3, EEF1B2, EEF1E1, EEF1G, EEF2, EEF2K, EEFSEC,
EEIG1, EEIG2, EEPD1, EFCAB10, EFCAB11, EFCAB13, EFCAB14, EFCAB5, EFCAB7, EFEMP2, EFHB, EFHC1, EFHD1, EFHD2, EFL1, EFNA1, EFNA3, EFNA5, EFNB2, EFR3A, EFR3B, EFTUD2, EGFR-AS1, EGLN1, EGLN2,
EGOT, EGR1, EGR2, EGR3, EHBP1, EHBP1L1, EHD1, EHD3, EHHADH, EHMT1, EHMT2, EI24, EID2B, EIF1, EIF1AD, EIF1AX, EIF2A, EIF2AK1, EIF2B1, EIF2B3, EIF2B5, EIF2D, EIF2S3, EIF3A, EIF3B,
EIF3F, EIF3G, EIF3J, EIF3J-DT, EIF3L, EIF3M, EIF4A1, EIF4A2, EIF4A3, EIF4B, EIF4E2, EIF4EBP2, EIF4ENIF1, EIF4G1, EIF4G3, EIF4H, EIF5, EIF5A2, EIF5B, EIF6, ELAC1, ELANE, ELAPOR1, ELAVL1, ELF1,
ELF2, ELF3, ELF4, ELK3, ELK4, ELL, ELL3, ELMO1, ELMOD2, ELMOD3, ELN, ELOA, ELOA-AS1, ELOB, ELOC, ELOVL1, ELOVL2, ELOVL2-AS1, ELOVL3, ELOVL4, ELOVL5, ELOVL6, ELOVL7, ELP1, ELP2,
ELP3, ELP5, ELSPBP1, EMB, EMC1, EMC1-AS1, EMC3, EMC6, EMC7, EMC8, EMC9, EMD, EME1, EME2, EMID1, EML1, EML2, EML3, EML4, EML6, EMP1, EMP3, ENC1, ENDOD1, ENDOG,
ENG, ENGASE, ENHO, ENKD1, ENO1, ENO1-AS1, ENO3, ENOPH1, ENOSF1, ENOX2, ENPP3, ENSG00000004866, ENSG00000064489, ENSG00000100101, ENSG00000103472, ENSG00000105793, ENSG00000111671, ENSG00000111850, ENSG00000115239, ENSG00000116957, ENSG00000120709, ENSG00000122043, ENSG00000124224, ENSG00000124593, ENSG00000125695,
ENSG00000126861, ENSG00000133961, ENSG00000136315, ENSG00000139323, ENSG00000141858, ENSG00000141979, ENSG00000142539, ENSG00000144455, ENSG00000145391, ENSG00000145979, ENSG00000148362, ENSG00000150526, ENSG00000151067, ENSG00000151327, ENSG00000152926, ENSG00000154874, ENSG00000156273, ENSG00000158169, ENSG00000158747, ENSG00000159216, ENSG00000163156, ENSG00000163602, ENSG00000164053, ENSG00000164393, ENSG00000166272,
ENSG00000167774, ENSG00000167807, ENSG00000168852, ENSG00000169084, ENSG00000169093, ENSG00000170919, ENSG00000171570, ENSG00000171714, ENSG00000172014, ENSG00000173366, ENSG00000175779, ENSG00000176124, ENSG00000176659, ENSG00000176912, ENSG00000176933, ENSG00000177337, ENSG00000177418, ENSG00000178636, ENSG00000178882, ENSG00000179038, ENSG00000179082, ENSG00000179362, ENSG00000180071, ENSG00000180385, ENSG00000181135,
ENSG00000181222, ENSG00000181227, ENSG00000181741, ENSG00000182057, ENSG00000182621, ENSG00000184220, ENSG00000185168, ENSG00000186047, ENSG00000186184, ENSG00000186301, ENSG00000186854, ENSG00000187534, ENSG00000188185, ENSG00000188223, ENSG00000188850, ENSG00000196295, ENSG00000196605, ENSG00000196826, ENSG00000197099, ENSG00000197536, ENSG00000197912, ENSG00000197943, ENSG00000198211, ENSG00000198948, ENSG00000200084,
ENSG00000200488, ENSG00000201533, ENSG00000202360, ENSG00000203321, ENSG00000203395, ENSG00000203441, ENSG00000203497, ENSG00000203546, ENSG00000203709, ENSG00000203761, ENSG00000203804, ENSG00000204055, ENSG00000204060, ENSG00000204709, ENSG00000204860, ENSG00000205361, ENSG00000205534, ENSG00000205794, ENSG00000206120, ENSG00000206417, ENSG00000206828, ENSG00000213061, ENSG00000213148, ENSG00000213160, ENSG00000213204,
ENSG00000213228, ENSG00000213234, ENSG00000213711, ENSG00000213888, ENSG00000213946, ENSG00000214145, ENSG00000214264, ENSG00000214265, ENSG00000214347, ENSG00000214646, ENSG00000214900, ENSG00000215067, ENSG00000215105, ENSG00000215154, ENSG00000215158, ENSG00000215409, ENSG00000215440, ENSG00000215447, ENSG00000215464, ENSG00000215878, ENSG00000217372, ENSG00000217718, ENSG00000217801, ENSG00000217862, ENSG00000218018,
ENSG00000218363, ENSG00000218617, ENSG00000220412, ENSG00000220804, ENSG00000221990, ENSG00000223398, ENSG00000223401, ENSG00000223458, ENSG00000223473, ENSG00000223475, ENSG00000223508, ENSG00000223612, ENSG00000223653, ENSG00000223741, ENSG00000223745, ENSG00000223768, ENSG00000223804, ENSG00000223847, ENSG00000224086, ENSG00000224093, ENSG00000224157, ENSG00000224311, ENSG00000224321, ENSG00000224358, ENSG00000224418,
ENSG00000224467, ENSG00000224505, ENSG00000224579, ENSG00000224614, ENSG00000224616, ENSG00000224713, ENSG00000224727, ENSG00000224786, ENSG00000224856, ENSG00000224916, ENSG00000224988, ENSG00000225039, ENSG00000225046, ENSG00000225063, ENSG00000225098, ENSG00000225138, ENSG00000225173, ENSG00000225205, ENSG00000225264, ENSG00000225292, ENSG00000225365, ENSG00000225407, ENSG00000225422, ENSG00000225446, ENSG00000225506,
ENSG00000225511, ENSG00000225513, ENSG00000225650, ENSG00000225675, ENSG00000225720, ENSG00000225742, ENSG00000225806, ENSG00000225850, ENSG00000225880, ENSG00000225914, ENSG00000225969, ENSG00000225979, ENSG00000226054, ENSG00000226067, ENSG00000226200, ENSG00000226212, ENSG00000226242, ENSG00000226314, ENSG00000226386, ENSG00000226419, ENSG00000226435, ENSG00000226445, ENSG00000226580, ENSG00000226747, ENSG00000226756,
ENSG00000226767, ENSG00000226773, ENSG00000226803, ENSG00000226853, ENSG00000226864, ENSG00000226886, ENSG00000226912, ENSG00000226942, ENSG00000226944, ENSG00000227028, ENSG00000227036, ENSG00000227110, ENSG00000227118, ENSG00000227398, ENSG00000227540, ENSG00000227543, ENSG00000227589, ENSG00000227671, ENSG00000227706, ENSG00000227775, ENSG00000227925, ENSG00000227959, ENSG00000228007, ENSG00000228043, ENSG00000228144,
ENSG00000228175, ENSG00000228201, ENSG00000228236, ENSG00000228242, ENSG00000228265, ENSG00000228274, ENSG00000228288, ENSG00000228291, ENSG00000228323, ENSG00000228350, ENSG00000228393, ENSG00000228404, ENSG00000228512, ENSG00000228616, ENSG00000228624, ENSG00000228737, ENSG00000228757, ENSG00000228782, ENSG00000228791, ENSG00000228801, ENSG00000228816, ENSG00000228835, ENSG00000228839, ENSG00000228903, ENSG00000228917,
ENSG00000228956, ENSG00000229143, ENSG00000229167, ENSG00000229291, ENSG00000229388, ENSG00000229407, ENSG00000229498, ENSG00000229539, ENSG00000229582, ENSG00000229647, ENSG00000229715, ENSG00000229766, ENSG00000229782, ENSG00000229792, ENSG00000229862, ENSG00000229931, ENSG00000229947, ENSG00000229970, ENSG00000229989, ENSG00000230084, ENSG00000230124, ENSG00000230138, ENSG00000230155, ENSG00000230185, ENSG00000230216,
ENSG00000230310, ENSG00000230313, ENSG00000230337, ENSG00000230385, ENSG00000230438, ENSG00000230530, ENSG00000230555, ENSG00000230570, ENSG00000230585, ENSG00000230593, ENSG00000230641, ENSG00000230695, ENSG00000230866, ENSG00000230914, ENSG00000230952, ENSG00000230955, ENSG00000231160, ENSG00000231170, ENSG00000231188, ENSG00000231207, ENSG00000231231, ENSG00000231294, ENSG00000231304, ENSG00000231441, ENSG00000231471,
ENSG00000231547, ENSG00000231566, ENSG00000231584, ENSG00000231711, ENSG00000231770, ENSG00000231793, ENSG00000231840, ENSG00000231856, ENSG00000231881, ENSG00000231916, ENSG00000232065, ENSG00000232098, ENSG00000232104, ENSG00000232202, ENSG00000232298, ENSG00000232334, ENSG00000232412, ENSG00000232480, ENSG00000232504, ENSG00000232546, ENSG00000232698, ENSG00000232725, ENSG00000232909, ENSG00000232912, ENSG00000233038,
ENSG00000233058, ENSG00000233081, ENSG00000233236, ENSG00000233246, ENSG00000233410, ENSG00000233483, ENSG00000233529, ENSG00000233547, ENSG00000233613, ENSG00000233672, ENSG00000233720, ENSG00000233780, ENSG00000233797, ENSG00000233825, ENSG00000233937, ENSG00000233975, ENSG00000234043, ENSG00000234062, ENSG00000234174, ENSG00000234233, ENSG00000234274, ENSG00000234336, ENSG00000234350, ENSG00000234509, ENSG00000234571,
ENSG00000234678, ENSG00000234690, ENSG00000234997, ENSG00000235013, ENSG00000235021, ENSG00000235035, ENSG00000235042, ENSG00000235058, ENSG00000235115, ENSG00000235151, ENSG00000235159, ENSG00000235189, ENSG00000235214, ENSG00000235237, ENSG00000235354, ENSG00000235369, ENSG00000235421, ENSG00000235501, ENSG00000235513, ENSG00000235606, ENSG00000235790, ENSG00000235888, ENSG00000235910, ENSG00000235924, ENSG00000235988,
ENSG00000236008, ENSG00000236021, ENSG00000236153, ENSG00000236269, ENSG00000236318, ENSG00000236352, ENSG00000236519, ENSG00000236527, ENSG00000236591, ENSG00000236751, ENSG00000236807, ENSG00000236816, ENSG00000237004, ENSG00000237092, ENSG00000237138, ENSG00000237139, ENSG00000237193, ENSG00000237263, ENSG00000237298, ENSG00000237352, ENSG00000237436, ENSG00000237494, ENSG00000237499, ENSG00000237557, ENSG00000237753,
ENSG00000237797, ENSG00000237854, ENSG00000237879, ENSG00000237945, ENSG00000237980, ENSG00000237982, ENSG00000238045, ENSG00000238058, ENSG00000238123, ENSG00000238132, ENSG00000238164, ENSG00000238166, ENSG00000238279, ENSG00000238290, ENSG00000238344, ENSG00000239445, ENSG00000239899, ENSG00000239911, ENSG00000239944, ENSG00000239969, ENSG00000239985, ENSG00000240006, ENSG00000240050, ENSG00000240063, ENSG00000240216,
ENSG00000240524, ENSG00000240535, ENSG00000240875, ENSG00000241146, ENSG00000241721, ENSG00000242062, ENSG00000242198, ENSG00000242242, ENSG00000242244, ENSG00000242337, ENSG00000242759, ENSG00000243243, ENSG00000243501, ENSG00000243766, ENSG00000244239, ENSG00000244255, ENSG00000244300, ENSG00000244301, ENSG00000244513, ENSG00000244619, ENSG00000244627, ENSG00000244668, ENSG00000244879, ENSG00000245059, ENSG00000245261,
ENSG00000245281, ENSG00000245322, ENSG00000245526, ENSG00000245552, ENSG00000245694, ENSG00000245750, ENSG00000245904, ENSG00000245910, ENSG00000246115, ENSG00000246250, ENSG00000246263, ENSG00000246334, ENSG00000246560, ENSG00000246596, ENSG00000246889, ENSG00000247199, ENSG00000247324, ENSG00000247699, ENSG00000248275, ENSG00000248278, ENSG00000248493, ENSG00000248503, ENSG00000248538, ENSG00000248587, ENSG00000248682,
ENSG00000248727, ENSG00000248740, ENSG00000248884, ENSG00000248925, ENSG00000248996, ENSG00000249069, ENSG00000249085, ENSG00000249157, ENSG00000249240, ENSG00000249572, ENSG00000249673, ENSG00000249679, ENSG00000249689, ENSG00000249819, ENSG00000249881, ENSG00000250049, ENSG00000250091, ENSG00000250222, ENSG00000250264, ENSG00000250299, ENSG00000250346, ENSG00000250362, ENSG00000250600, ENSG00000250622, ENSG00000250634,
ENSG00000250644, ENSG00000250678, ENSG00000250929, ENSG00000251131, ENSG00000251161, ENSG00000251301, ENSG00000251357, ENSG00000251396, ENSG00000251445, ENSG00000251516, ENSG00000251537, ENSG00000251569, ENSG00000251675, ENSG00000251685, ENSG00000252011, ENSG00000252192, ENSG00000252211, ENSG00000252410, ENSG00000253186, ENSG00000253257, ENSG00000253320, ENSG00000253390, ENSG00000253445, ENSG00000253549, ENSG00000253582,
ENSG00000253603, ENSG00000253618, ENSG00000253633, ENSG00000253669, ENSG00000253695, ENSG00000253720, ENSG00000253852, ENSG00000253882, ENSG00000253981, ENSG00000254027, ENSG00000254091, ENSG00000254233, ENSG00000254333, ENSG00000254363, ENSG00000254454, ENSG00000254536, ENSG00000254554, ENSG00000254610, ENSG00000254678, ENSG00000254780, ENSG00000254791, ENSG00000254843, ENSG00000254854, ENSG00000254860, ENSG00000254887,
ENSG00000254929, ENSG00000254973, ENSG00000254979, ENSG00000255054, ENSG00000255073, ENSG00000255104, ENSG00000255121, ENSG00000255136, ENSG00000255139, ENSG00000255145, ENSG00000255236, ENSG00000255254, ENSG00000255507, ENSG00000255508, ENSG00000255533, ENSG00000255568, ENSG00000255585, ENSG00000255606, ENSG00000255641, ENSG00000255790, ENSG00000255819, ENSG00000255835, ENSG00000255872, ENSG00000255921, ENSG00000255966,
ENSG00000255992, ENSG00000256028, ENSG00000256030, ENSG00000256100, ENSG00000256164, ENSG00000256206, ENSG00000256237, ENSG00000256248, ENSG00000256372, ENSG00000256377, ENSG00000256500, ENSG00000256514, ENSG00000256591, ENSG00000256594, ENSG00000256632, ENSG00000256861, ENSG00000256925, ENSG00000256950, ENSG00000256966, ENSG00000257065, ENSG00000257135, ENSG00000257155, ENSG00000257221, ENSG00000257252, ENSG00000257303,
ENSG00000257327, ENSG00000257341, ENSG00000257379, ENSG00000257488, ENSG00000257489, ENSG00000257800, ENSG00000257808, ENSG00000257830, ENSG00000257839, ENSG00000257878, ENSG00000257883, ENSG00000257921, ENSG00000257953, ENSG00000258017, ENSG00000258051, ENSG00000258082, ENSG00000258101, ENSG00000258186, ENSG00000258230, ENSG00000258256, ENSG00000258285, ENSG00000258311, ENSG00000258325, ENSG00000258446, ENSG00000258457,
ENSG00000258476, ENSG00000258527, ENSG00000258539, ENSG00000258623, ENSG00000258633, ENSG00000258648, ENSG00000258655, ENSG00000258658, ENSG00000258674, ENSG00000258677, ENSG00000258704, ENSG00000258790, ENSG00000258881, ENSG00000258924, ENSG00000258941, ENSG00000258982, ENSG00000259003, ENSG00000259053, ENSG00000259054, ENSG00000259066, ENSG00000259080, ENSG00000259088, ENSG00000259130, ENSG00000259132, ENSG00000259164,
ENSG00000259171, ENSG00000259215, ENSG00000259251, ENSG00000259273, ENSG00000259316, ENSG00000259319, ENSG00000259347, ENSG00000259349, ENSG00000259409, ENSG00000259424, ENSG00000259467, ENSG00000259498, ENSG00000259522, ENSG00000259579, ENSG00000259595, ENSG00000259641, ENSG00000259685, ENSG00000259687, ENSG00000259699, ENSG00000259709, ENSG00000259712, ENSG00000259717, ENSG00000259738, ENSG00000259788, ENSG00000259826,
ENSG00000259843, ENSG00000259910, ENSG00000259953, ENSG00000260000, ENSG00000260005, ENSG00000260018, ENSG00000260031, ENSG00000260057, ENSG00000260101, ENSG00000260103, ENSG00000260148, ENSG00000260156, ENSG00000260170, ENSG00000260213, ENSG00000260219, ENSG00000260249, ENSG00000260274, ENSG00000260281, ENSG00000260282, ENSG00000260285, ENSG00000260338, ENSG00000260342, ENSG00000260352, ENSG00000260430, ENSG00000260475,
ENSG00000260479, ENSG00000260498, ENSG00000260519, ENSG00000260526, ENSG00000260565, ENSG00000260584, ENSG00000260608, ENSG00000260641, ENSG00000260669, ENSG00000260714, ENSG00000260729, ENSG00000260735, ENSG00000260742, ENSG00000260778, ENSG00000260782, ENSG00000260803, ENSG00000260806, ENSG00000260861, ENSG00000260874, ENSG00000260927, ENSG00000261002, ENSG00000261029, ENSG00000261067, ENSG00000261071, ENSG00000261202,
ENSG00000261215, ENSG00000261220, ENSG00000261242, ENSG00000261348, ENSG00000261416, ENSG00000261420, ENSG00000261423, ENSG00000261427, ENSG00000261459, ENSG00000261471, ENSG00000261485, ENSG00000261514, ENSG00000261553, ENSG00000261575, ENSG00000261717, ENSG00000261832, ENSG00000261886, ENSG00000262001, ENSG00000262094, ENSG00000262099, ENSG00000262633, ENSG00000262660, ENSG00000262703, ENSG00000262728, ENSG00000262801,
ENSG00000262879, ENSG00000262962, ENSG00000263063, ENSG00000263212, ENSG00000263293, ENSG00000263370, ENSG00000263620, ENSG00000263627, ENSG00000263709, ENSG00000263809, ENSG00000263884, ENSG00000263917, ENSG00000263934, ENSG00000264138, ENSG00000264148, ENSG00000264300, ENSG00000264488, ENSG00000264527, ENSG00000264538, ENSG00000264920, ENSG00000265028, ENSG00000265257, ENSG00000265293, ENSG00000265342, ENSG00000265451,
ENSG00000265758, ENSG00000265798, ENSG00000265818, ENSG00000265888, ENSG00000266202, ENSG00000266256, ENSG00000266501, ENSG00000266575, ENSG00000266865, ENSG00000266904, ENSG00000266913, ENSG00000266929, ENSG00000266955, ENSG00000266969, ENSG00000266984, ENSG00000266994, ENSG00000266997, ENSG00000267001, ENSG00000267002, ENSG00000267110, ENSG00000267121, ENSG00000267140, ENSG00000267174, ENSG00000267179, ENSG00000267185,
ENSG00000267228, ENSG00000267239, ENSG00000267278, ENSG00000267280, ENSG00000267287, ENSG00000267314, ENSG00000267321, ENSG00000267334, ENSG00000267375, ENSG00000267395, ENSG00000267416, ENSG00000267475, ENSG00000267477, ENSG00000267518, ENSG00000267519, ENSG00000267532, ENSG00000267598, ENSG00000267658, ENSG00000267699, ENSG00000267740, ENSG00000267751, ENSG00000267764, ENSG00000267905, ENSG00000267986, ENSG00000267990,
ENSG00000268061, ENSG00000268230, ENSG00000268267, ENSG00000268643, ENSG00000268758, ENSG00000268849, ENSG00000268858, ENSG00000268869, ENSG00000268870, ENSG00000269054, ENSG00000269181, ENSG00000269243, ENSG00000269303, ENSG00000269403, ENSG00000269588, ENSG00000269749, ENSG00000269961, ENSG00000270024, ENSG00000270069, ENSG00000270136, ENSG00000270149, ENSG00000270177, ENSG00000270243, ENSG00000270299, ENSG00000270316,
ENSG00000270330, ENSG00000270344, ENSG00000270419, ENSG00000270562, ENSG00000270591, ENSG00000270607, ENSG00000270652, ENSG00000270673, ENSG00000270694, ENSG00000270761, ENSG00000270775, ENSG00000270889, ENSG00000270954, ENSG00000271013, ENSG00000271040, ENSG00000271049, ENSG00000271119, ENSG00000271284, ENSG00000271335, ENSG00000271361, ENSG00000271380, ENSG00000271430, ENSG00000271443, ENSG00000271474, ENSG00000271538,
ENSG00000271576, ENSG00000271698, ENSG00000271741, ENSG00000271784, ENSG00000271853, ENSG00000271855, ENSG00000271857, ENSG00000271888, ENSG00000271949, ENSG00000271991, ENSG00000272057, ENSG00000272081, ENSG00000272086, ENSG00000272139, ENSG00000272146, ENSG00000272172, ENSG00000272192, ENSG00000272195, ENSG00000272259, ENSG00000272273, ENSG00000272410, ENSG00000272438, ENSG00000272459, ENSG00000272502, ENSG00000272523,
ENSG00000272524, ENSG00000272562, ENSG00000272617, ENSG00000272647, ENSG00000272657, ENSG00000272662, ENSG00000272663, ENSG00000272677, ENSG00000272693, ENSG00000272721, ENSG00000272734, ENSG00000272741, ENSG00000272752, ENSG00000272762, ENSG00000272772, ENSG00000272822, ENSG00000272853, ENSG00000272888, ENSG00000272894, ENSG00000272916, ENSG00000272921, ENSG00000272931, ENSG00000272933, ENSG00000272969, ENSG00000272980,
ENSG00000272994, ENSG00000273015, ENSG00000273047, ENSG00000273106, ENSG00000273154, ENSG00000273155, ENSG00000273171, ENSG00000273179, ENSG00000273189, ENSG00000273217, ENSG00000273249, ENSG00000273269, ENSG00000273270, ENSG00000273272, ENSG00000273331, ENSG00000273345, ENSG00000273432, ENSG00000273537, ENSG00000273596, ENSG00000273674, ENSG00000273734, ENSG00000273812, ENSG00000274086, ENSG00000274154, ENSG00000274259,
ENSG00000274322, ENSG00000274430, ENSG00000274760, ENSG00000274798, ENSG00000274874, ENSG00000274922, ENSG00000275198, ENSG00000275294, ENSG00000275406, ENSG00000275559, ENSG00000275613, ENSG00000275646, ENSG00000275674, ENSG00000275688, ENSG00000275871, ENSG00000275908, ENSG00000275944, ENSG00000276087, ENSG00000276089, ENSG00000276100, ENSG00000276470, ENSG00000276528, ENSG00000276609, ENSG00000276784, ENSG00000277035
